Gene set: EPHA3
Species: Homo sapiens
Database: Harmonizome dataset PhosphoSitePlus Substrates of Kinases
Description: EPH receptor A3. This gene belongs to the ephrin receptor subfamily of the protein-tyrosine kinase family. EPH and EPH-related receptors have been implicated in mediating developmental events, particularly in the nervous system. Receptors in the EPH subfamily typically have a single kinase domain and an extracellular region containing a Cys-rich domain and 2 fibronectin type III repeats. The ephrin receptors are divided into 2 groups based on the similarity of their extracellular domain sequences and their affinities for binding ephrin-A and ephrin-B ligands. This gene encodes a protein that binds ephrin-A ligands. Two alternatively spliced transcript variants have been described for this gene. [provided by RefSeq, Jul 2008] (NCBI Entrez Gene Database, 2042)
Link: http://www.ncbi.nlm.nih.gov/gene/2042
Set type: kinase
Association: substrate-kinase associations from low-throughput or high-throughput phosphoproteomics data
Measurement: association by data aggregation

Genes (1):
- EPHA3 (EPH receptor A3)
